Relations of Homo sapiens SMAD9 in MSigDB transcription factor motif sets, through Pathway Commons

SMAD9 has its expression controlled by FOXF2; RUNX2.